# ESR1

Organism: Homo sapiens
Source: miEAA, miRTarBase mature

microRNAs (72):
hsa-miR-100-5p, hsa-miR-129-5p, hsa-miR-130a-3p, hsa-miR-130b-3p, hsa-miR-142-3p, hsa-miR-145-5p, hsa-miR-18a-5p, hsa-miR-18b-5p, hsa-miR-1910-5p, hsa-miR-192-5p, hsa-miR-193b-3p, hsa-miR-19a-3p, hsa-miR-19b-3p, hsa-miR-206, hsa-miR-20b-5p, hsa-miR-22-3p, hsa-miR-221-3p, hsa-miR-222-3p, hsa-miR-26a-5p, hsa-miR-26b-3p, hsa-miR-29b-3p, hsa-miR-301a-3p, hsa-miR-301b-3p, hsa-miR-302a-3p, hsa-miR-302b-3p,
hsa-miR-302c-3p, hsa-miR-302d-3p, hsa-miR-302e, hsa-miR-3121-5p, hsa-miR-3157-3p, hsa-miR-335-3p, hsa-miR-3666, hsa-miR-3668, hsa-miR-372-3p, hsa-miR-373-3p, hsa-miR-4264, hsa-miR-4290, hsa-miR-4295, hsa-miR-4422, hsa-miR-454-3p, hsa-miR-4671-3p, hsa-miR-4709-3p, hsa-miR-4797-3p, hsa-miR-519a-3p, hsa-miR-519b-3p, hsa-miR-519c-3p, hsa-miR-520a-3p, hsa-miR-520b-3p, hsa-miR-520c-3p, hsa-miR-520d-3p,
hsa-miR-520e-3p, hsa-miR-548ac, hsa-miR-548ae-3p, hsa-miR-548ah-3p, hsa-miR-548aj-3p, hsa-miR-548am-3p, hsa-miR-548aq-3p, hsa-miR-548bb-3p, hsa-miR-548d-3p, hsa-miR-548e-5p, hsa-miR-548h-3p, hsa-miR-548j-3p, hsa-miR-548x-3p, hsa-miR-548z, hsa-miR-5582-3p, hsa-miR-5589-3p, hsa-miR-6073, hsa-miR-6757-3p, hsa-miR-7852-3p, hsa-miR-7855-5p, hsa-miR-874-3p, hsa-miR-9-5p
